# Anorexia

Organism: Homo sapiens
Source: Harmonizome dataset CTD Gene-Disease Associations
Set type: disease
Association: gene-disease associations by manual literature curation
Measurement: association by literature curation

A lack or loss of appetite for food (as a medical condition). (Human Phenotype Ontology, HP_0002039)

Genes (3216):
PYY, CRHR2, CRHR1, TNFRSF10A, HTR4, NPY, CRH, UCN2, IFNA2, TNFRSF1A, IL2, CCK, CASP3, TNF, EGR1, ABCB1, CYP3A4, BAX, IL6, FOS, MAPK1, BCL2, CAT, MAPK3, AKT1,
JUN, NOS2, IL1B, SOD2, VEGFA, CDKN1A, TP53, RELA, PTGS2, IFNG, TGFB1, FAS, GSTP1, CCL2, NR3C1, ABCC2, CCND1, IL10, CXCL8, CYP1A2, DDIT3, CREB1, PRL, BCL2L1, ABCG2,
EDN1, HMOX1, ALB, BDNF, ABCC1, CASP9, NR1I2, IGF1, ICAM1, CASP8, CLU, PARP1, NFKBIA, ALDH1A1, EGFR, MPO, CDKN1B, TNFSF10, FN1, GSK3B, MAPK8, NFE2L2, BAK1, CASP7, GADD45A,
MAPK14, CTNNB1, CYP2C19, PPARG, ABCC3, POR, FASLG, CYP1A1, CYP2C9, CEBPB, MMP9, NFKB1, KCNH2, GSTM1, SLC2A3, HSPA8, CYP2D6, GFAP, MYC, TAC1, LCN2, FGF2, NOS3, MMP2, IL4,
BIRC5, SLC22A1, PCNA, DUSP1, SERPINE1, AGT, SLC22A2, STAT3, ABCB11, HSPA5, SPP1, ARC, TIMP1, STAT1, RB1, CFLAR, CYCS, CCL3, NQO1, CCL5, POMC, GPX3, ODC1, SOD1, PLA2G4A,
NUPR1, LEP, JUNB, IL1A, COL1A1, RGS4, TOP2A, CXCL10, CCNG1, ID2, BID, PTGS1, GPX1, CCND3, CREM, EIF4EBP1, CXCL1, CCNB1, TH, VCAM1, HSPA1A, PLAT, F3, BAD, UGT1A1,
TYMS, LHB, CCND2, CYP2E1, NR4A1, TRIB3, FABP1, NPPB, BIRC3, GCLC, XIAP, CYP1B1, GSTT1, TAT, CDK2, MDM2, TGFB2, ATF3, HSPB1, RGS2, IL18, H2AX, SGK1, S100A8, REN,
GSR, INS, CTSB, TAGLN, BTG2, FOSB, ATF4, HRAS, MCL1, BCL2L11, ASNS, CD44, IGF1R, DRD2, EPHX1, CYP19A1, MKI67, INSIG1, CCN2, CDC25A, GDF15, G6PD, ABCC4, PENK, STMN1,
GJA1, E2F1, BBC3, HIF1A, INHBA, TAP1, ABCA1, SCD, GPT, TYMP, CALCA, CYP3A5, DDIT4, IRS1, FSHB, MAP2K1, S100A9, CDK4, FBXO32, TNFRSF10B, EDNRB, IL1RN, CES2, PRKCD, MAOA,
SULT1A1, PPARA, CCNE1, BNIP3, CNR1, TNFAIP3, CITED2, NPPA, VIM, PRKCB, IGFBP3, HSPD1, IGFBP1, MGMT, MTOR, MBP, DUSP6, PPARGC1A, CAV1, STAR, CTSL, UCP2, ACO2, MYH7, RRM2,
CYP2C8, NGF, KRT8, SRXN1, BIN1, ANXA1, PRDX2, LPL, SLC22A5, IGFBP5, CASP1, TNFSF9, HDAC1, NME1, HMGB2, F2, G0S2, ATP2A2, EGF, ALDOA, NOS1, AKT2, IGFBP4, SLC22A7, CA2,
HPGD, DPYD, GCLM, HSD11B2, HGF, COMT, GDNF, PPP1R1B, ACTB, CXCL2, CDKN1C, INHBE, PRKCA, CSF2, PHGDH, VCAN, MARCKS, CDKN2C, TIMP2, MMP3, CTSD, CCN1, FOSL1, IGF2, BUB1B,
FABP5, COL1A2, AIFM1, AVP, EGR2, SLC3A2, PRC1, ISG15, SERPINB2, GAPDH, CYP11A1, PSMB3, DEPP1, PPP1R15A, GRIA2, PLAU, IGFBP2, CYP2B6, MAPK9, CCNA2, GAD1, CALR, HSD11B1, ACADL, CRYAB,
LMNB1, ASS1, PCK1, NR1I3, MKNK2, CXCR4, MT2A, CASP6, PRKCE, TNFRSF11B, MAP2K3, HOMER1, NRP1, NAMPT, LDLR, HTR2A, EPO, CD55, ERBB3, THY1, FOSL2, ARL6IP5, EIF2AK3, CPT1A, DKK1,
SPON1, PDPK1, CD14, GSTT2, APP, APOB, FASN, MAP2K2, PHYH, GOT2, CAMK2A, ECH1, IER3, HMGCS2, GNAS, PDIA3, FKBP5, RPS6KB1, SQSTM1, SDC2, PDYN, CD36, CCNB2, AR, CDK1,
ALDH2, IL1R1, CP, TPI1, STAT5A, PER1, ACHE, VLDLR, CREBBP, CXCL5, TNC, GSTA2, JUND, CFD, TGFB3, ADCY5, DIABLO, CEBPA, MT1A, SNCA, HDC, RAF1, SLC6A4, PDE4B, TGFBR2,
ELK1, MCAM, STC1, ARG1, BTG1, BECN1, KLF4, ANXA4, ABCC6, HBB, ERBB2, GNAI2, GZMA, ATF2, PRKCZ, MGP, HMGCS1, CHEK1, LSS, ITPR1, APAF1, GPX2, THBS1, CAPN2, ERBB4,
CYBA, UGT2B17, MCM6, CYBB, SLC18A2, CDH1, ALAS2, SERPINE2, TGFA, QSOX1, GSTA1, SLC20A1, MAP1LC3B, GOT1, SLC2A1, ERP29, SERINC3, FMO1, SLC7A11, SOCS1, THBD, ACO1, AKR1C3, SOCS2, GCH1,
LSP1, SESN2, SAT1, ATF5, FLT1, HSP90AA1, PER2, AQP3, YWHAE, TXNIP, CTH, HTR2C, VDAC1, IL15, FHL1, REL, PSD3, BMP4, PSAT1, CD38, SLC22A3, MAP2K6, APOE, TLR4, FDFT1,
LAMC2, MYH6, JAK1, GAP43, COL3A1, HINT1, FST, XDH, BRCA1, KLF6, SYP, POU5F1, SDC1, SLC6A2, AP1S1, HSP90B1, DCAF8, SLC27A2, IFITM1, SOCS3, SREBF1, NREP, SLC29A1, SLC12A3, CDKN3,
ANXA3, UNG, LGALS3, KLF2, KLF9, ATP1A1, ADRB2, PDGFRB, CASP2, IL12B, CEBPD, CTSK, DBI, TTR, ADIPOQ, CYP24A1, S100A4, ENO1, XBP1, ACSL5, FCGR2B, SMAD2, NTRK2, HNF4A, CKB,
GRIN1, NFKB2, CHAC1, SERPINA3, SRM, TFF3, GSN, ADORA2A, GLUL, ATP5F1D, TUBB3, FOXO1, TSC22D3, WIPI1, PKM, SRC, CDC6, RELB, GAL, PDIA4, EVI2A, VGF, GBP1, FABP2, UGT1A6,
CFB, ANXA2, RHOA, PTK2, ARG2, PLTP, HERPUD1, SCARB1, APEX1, HDAC4, FNBP1, UBE2C, MSMO1, IL15RA, CDKN2A, FSCN1, ST13, AURKA, GRIN2A, C1S, MMP1, ACACA, DUSP10, ABCC5, ALDOC,
IL11, GPNMB, HPRT1, TEX261, GRIN2B, APOA1, PTK2B, HMGB1, MMP14, NRG1, OXT, PRLR, CXCL12, KIT, ALAS1, SLC16A1, SLPI, ITGAM, GRB7, XRCC5, ECHS1, EEF1A1, CDK5, KCNJ5, PHLDA2,
ALAD, TXNRD1, GLDC, CHI3L1, EMP3, BIK, SRGN, BAG3, LTF, DHFR, TFRC, HSD17B4, PDK4, ME1, SLC23A2, LOX, NR0B2, FABP3, PTGES, CIRBP, GDPD3, RARB, PDGFA, SPARC, PPP1R2,
LOXL1, NCF1, PDLIM7, PIGA, GAS1, ZEB1, SIRT1, DHCR24, RPS6, PPP3CA, MTHFD2, HBEGF, CYP26A1, CCNG2, ACTA1, TPD52L1, CSRP3, HSPA9, GHR, CYP4A11, CFI, GRM1, ENC1, MAFF, KITLG,
FADS2, EHHADH, CTSH, GABRA1, OGG1, RPS19, CD40, TUBA4A, SP1, GSTM3, FBN1, GBP2, MTUS1, ACKR3, SESN1, TRAF2, LIF, RAD51, GCG, FZD5, CRP, SELENOP, APOA4, VWF, RRM1,
ABCB9, UBC, C3, MT1G, NR2F1, SLC16A6, SMAD3, CDC20, PMAIP1, CD151, EPCAM, GPAM, SDC4, PROCR, LMCD1, FBLN1, NINJ1, TMEM97, ADM, ARNT, WEE1, LIPC, IFRD1, UGT1A8, ACTA2,
FABP4, PKP2, MYH10, BCL6, GRIA1, JAK2, ANXA5, MCM2, SLC10A1, FADS1, BNIP3L, PECAM1, BAG1, MX1, MAL, HTR3A, MAP4, DMAC2L, TRIB2, DPYSL3, PCOLCE, PTEN, GADD45B, DEPTOR, THRA,
SLC40A1, KLF5, TSC2, CCL11, A2M, RGCC, TXN, HPCAL1, SLC6A3, NFATC3, AKR1C1, EIF4E, INSR, GEM, PSAP, ASAH1, FMOD, CD68, HAL, DNAJB1, ANGPTL4, TRAF4, CTTN, GAMT, IL23A,
SLC6A6, HTRA1, ABCG1, HMGCR, TK1, ITGA2, NOL3, COL7A1, VIP, ID4, ACOX1, GATA3, TNNI3, TFPI, IFNGR1, SLC1A4, ACSS2, DSC2, CLDN1, ABCB4, SLC22A6, THNSL2, RGS17, TXN2, MYBL2,
HSPA1B, NCOA2, RBP1, SLC30A1, HADH, MAP4K4, CMBL, SLC15A1, DRD1, ACACB, LYN, RPL6, S100A11, SQLE, COL6A3, SLC2A2, BUB1, CDC42, PMP22, CSF1, VDR, PAFAH1B3, GRIK2, ALPL, PDCD4,
UCHL1, NDRG1, OTC, CDA, CSF1R, NFIB, ESR1, GADD45G, TJP1, CCL7, DCN, NR3C2, DPP4, CCL4, PRNP, MIF, ADIPOR2, DGAT1, INHA, AGR2, DBN1, DLAT, SUCLG1, CXCL9, AHR,
PYGL, ECI1, PPARD, DNAJA1, RRAS2, CES1, VNN1, ETS2, GSTM2, IL12A, HNRNPH1, RAC2, GRPEL1, NME2, STAT2, KIF20A, GSTA3, UGT2B7, POLE4, RORA, AKAP12, CKM, PRKACB, TRAF6, TP53INP1,
MAPT, CYP27A1, HSF1, UGT1A3, GCK, HSPH1, ITGA5, NES, MCM7, FAAH, TNFSF11, LDHA, SERPINB5, EPOR, GFRA1, LY6E, MAP7, CDC14B, KCNJ3, KLF13, NFKBIZ, NRIP1, LBP, FOLR1, E2F8,
HLA-G, ARHGAP45, AMFR, MAOB, TIMP3, NEFH, KPNA2, TF, ITGB1, ADCY6, LYZ, IFI6, FAM107A, NCOA1, BHLHE40, SLC1A2, ELOVL6, MET, MAD2L1, OLFML3, SFN, MYCN, CALD1, BMP7, EIF5,
SORT1, SMC2, LTA, FKBP4, ERCC1, RARA, EPHX2, ACE, LAD1, SST, KRT18, ID3, GABRD, DDAH2, IGFBP7, PPL, ANKRD1, MELK, IL5, RAC1, NEDD9, SOX4, IFIT1, PDGFRA, CHUK,
YWHAG, LGALS3BP, PLK4, ELF3, NR1H3, COX6A1, SLC6A12, SLC47A1, FXYD3, TUBB, CPT2, PLCL1, FTH1, CAMK2D, FBP1, LMNA, FDPS, KCTD12, TANK, FOXP3, CHGA, MAP2, NTS, ACSL1, CD86,
NGFR, CD83, MAP3K1, PLCB1, PCK2, NOTCH1, ZFP36, HSPE1, EEF2, KCNA5, UBA52, SLC7A8, KCND2, SFRP2, DNMT1, CLIC4, ACTG2, CBR1, XRCC1, RXRG, RHOB, GRM5, HNF1A, CSK, SERPING1,
MTR, TUBA1A, HSD17B2, HLA-F, CD52, SLIT1, L1CAM, BUB3, ARPC4, MGST1, ITGB2, PTCH1, CAMK2B, HMGA2, PTGER2, PLCG1, BDKRB1, FMO5, AQP1, CCNE2, CASP4, GRINA, GFRA2, GLS2, SLCO3A1,
ABL1, PLPP3, HSPA2, TMSB10, LCK, CSNK2A1, SLC39A8, S100P, ADD3, CHEK2, SLC2A4, CLPX, AGPAT4, BHMT, EZR, IL33R, TGFBI, XRCC6, GAB1, IL33, MAP2K4, DPYSL4, CA3, ADH1A, MEOX2,
TEK, TPM1, FGFR2, COL4A1, IL1R2, FOXO3, KDR, MFGE8, KRT17, NAP1L1, NFAT5, SLC22A4, ZFP36L1, PTMA, PLLP, DNAJC5, SEMA4D, TCF7L2, PKLR, GSTO1, IDH1, BCL3, RELN, ACTC1, GRIA3,
RFC3, NR2F2, NUCLEOLIN, CXCL14, ADORA1, TFAP2A, IFIH1, OPRL1, RUNX3, MMP12, MCM4, GUSB, ART3, HSPA1L, APOD, LIMK2, MUC1, PARK7, G6PC1, CX3CL1, NPM1, PTP4A1, MSH2, MT3, EDNRA,
ATP7A, COL6A2, BCAT1, ARHGDIA, E2F3, RNASE4, CLDN7, HSPB6, RASD1, SLC7A5, DNAJB4, MAP3K5, SAMHD1, PURA, AKR1C2, PF4, KCNMA1, MAP3K8, KLHL24, ATP5F1B, FCER1G, PCSK6, CARS1, SPSB1, CDK7,
POU2F1, NFIC, MIR150, GPR39, CCL20, CEACAM1, PLA1A, HPN, IRAK2, ACSL6, ALPP, LZTFL1, KDM4B, SATB1, FHL2, CYP3A7, LEF1, PHB1, DDC, CYP17A1, ACTN1, STAT5B, HRK, TREX1, CISH,
DUT, EZH2, LPIN1, ATM, CRHBP, BCL6B, AGPAT2, CRIM1, PLXNB2, CDC25B, DNAJC3, SLC1A5, GRB14, PCDH7, KCNJ8, OPRK1, HELLS, FGR, COL15A1, ZMYND8, GPAT3, RAMP2, MRC1, S100A6, PGRMC1,
CLDN4, ISLR, ENPP2, DCXR, BDH1, CD8A, GNRHR, LAMC1, BGN, ASPM, HES1, PIK3C2A, CLEC2D, NDUFS8, LTBP4, ADRB1, ORM1, PLIN2, DMD, KIF23, DST, SPON2, ATP6V1A, EIF4A1, HSPA4,
NFATC4, COL18A1, SEC31A, ADA, VASH1, ACP5, USP18, SLC27A1, TDO2, CAMK4, OCLN, RAB31, TGM2, BCHE, PRDX1, KEAP1, CPN1, EXT1, ARL4C, RPS6KA1, TJP3, IER5, IFIT2, TRIM63, CTSS,
TCF4, LITAF, MYB, PROC, PRDX6, GH1, ID1, MEP1B, STYX, GABRG2, PTGDS, MYL9, EFNA1, EIF2A, OGT, PTGIS, PLSCR1, GAD2, ATP1A2, ESRRA, SOX17, MDK, FANCC, RGS10, ARL4D,
CD34, NDUFA5, ST14, MLLT11, ATP6AP2, FRMD4A, ACADM, EIF2S1, STIP1, KIF2C, CSF3, MAP1B, BTG3, GRB10, CDH2, CAPG, CXCL11, SMAD7, SLC19A1, PHLDA1, PSPC1, MIR146A, RBM17, GALM, TRAF5,
LYPLA1, GNAO1, MACF1, UGT1A9, CCKBR, TNS1, TOB1, RBBP4, EMP1, RAD50, TNFRSF12A, TSC22D1, PTTG1, F2R, FGFR1, SELENBP1, ADAMTS1, FYN, BDKRB2, GABBR1, EEF1G, GUCY1B1, PRKAA2, CADPS2, SORBS2,
SCN1B, NTSR1, COCH, SRPX, ARAF, NPTXR, MT1X, SLCO4C1, TTL, CD9, BICD2, ADRB3, RXRA, PSMB8, XPC, COL5A2, SHH, POLA1, SLC22A8, ACAA2, ATF6, SOS1, COX17, PRKCI, PSMB1,
PAM, SULF2, CRABP2, DFFA, PSMA2, CYP27B1, EP300, DENND2B, SLC6A20, HSPB2, SPN, TGIF2, SELE, ADRA2C, SLC4A2, GNA12, SULT2A1, PSMB4, HAVCR1, MTTP, ANGPT1, AREG, NR1D1, CKS2, IL17A,
LDHB, MAPKAPK2, SFTPB, POSTN, PSMC5, THRB, IRF1, C1QBP, SERPINI1, PSMD4, TFAP2C, PFKFB4, GNG11, RRAS, LY86, CD274, SYNJ2, PPM1A, CALM1, MYLK, ITM2A, BMAL1, PAPSS2, TFPI2, SLC6A8,
MVP, HP, GRN, GJB1, NUSAP1, SERPINH1, TFF1, NID2, EFHD1, CSF2RB, KCNK1, SULF1, FLNC, MANF, UBE2B, RPS6KA2, TJP2, PTPRO, RSRP1, PNPLA3, PELI1, ELOVL2, TYROBP, CD47, ERN1,
MAP1A, MTFR1, TM6SF1, LAP3, RNF144B, SELP, PLEKHG1, MT-CO1, SLC13A2, ATP5PD, MMD, MMUT, SET, STX3, NME4, PPP3R1, NFE2L1, EIF4B, COL11A1, MXD1, RUNX1, PIK3R1, BRCA2, HMOX2, AK4,
HNRNPA1, RIOK3, ITIH4, NDUFV2, ARF1, CCS, HSDL2, MCM5, KIFC3, GNG2, ASGR2, SLC30A3, HK1, PLOD2, DDAH1, GPD2, FGF9, EIF5A, CFTR, GSDME, RIPK2, CRK, CA12, SFXN1, COL8A1,
TMT1A, TGFBR3, FCGR2A, GLI1, UGT1A7, SRD5A1, CDKN2B, IKBKG, MCM10, PON1, SMARCC1, WAS, SLC30A2, RAD17, ABCG5, H6PD, PPIB, CHRNA4, NASP, ABHD4, CDC25C, MDM4, SPRR1A, DUSP8, STAT4,
GPD1, DBP, AGTR2, PLK1, SERPINA1, ANPEP, TTK, HTR1A, THRSP, PRKAR2B, YWHAH, SYNE1, OGA, CRIP1, FBLN5, MASP1, KLK6, UQCR11, NOVA1, RGL1, SCUBE2, LMOD1, EGR3, CDO1, WNT5A,
ALDH1A2, EXO1, CDCA7, NPY1R, ANK3, ETFB, TIMELESS, ARHGDIB, ELAVL1, SLC25A1, EPAS1, WNT4, VCL, CYP7A1, SLC17A7, RGS8, MACROH2A1, NUMA1, JCHAIN, EIF4G3, MED13L, GIPC1, CD80, UGT1A10, SORBS1,
RGS16, PIK3R3, KAT2B, HIGD1A, ETV5, OPRD1, COL4A2, TBX3, GINS1, AKR7A3, ACVR1B, CCNA1, SLC31A1, IL6R, NT5E, RACGAP1, IRF7, PROM1, FAM20C, CREB5, CACNA1C, PCCB, RPS27L, MUCL1, DRD3,
TNFRSF1B, ATP5F1A, NRF1, LCAT, GLS, BIRC2, RGS3, NBN, WFDC2, MT1F, SHMT1, EIF4G1, BSG, PDLIM1, PALLD, PIR, AOX1, MFN2, UQCRB, SCG2, CCAR1, CTNND2, STK38, SRI, RAB11A,
FTL, NOX4, DNAJB9, HRH1, GSTA4, SLC75A1, RNF152, PLCXD1, AMY1A, HTR1B, GATA4, SELL, ISYNA1, CEL, ANP32A, SLCO2A1, FANCD2, KMT2A, VTN, BLM, FGA, LGALS1, PBK, GLRX, CD74,
ERRFI1, ETHE1, G3BP1, ADCY9, SSX2IP, AQP2, KCNK2, REV3L, ELK3, DRAM1, WFS1, PRKACA, LOXL2, PVALB, RAMP1, ANG, ENPP1, IRF9, HMMR, NEFM, ACTG1, SLC1A3, SYTL1, HSP90AB1, GPX4,
MB, SLC4A4, DIPK1C, TMSB4X, AFP, RRM2B, TPD52, EIF2AK2, TUBB2B, CYP2S1, FXR2, CUEDC2, AP3S1, PEX1, CMKLR1, TRPV1, MRPS18B, MATN2, PYCARD, CPM, UROD, PSEN1, PTPRJ, GAST, FRMD4B,
PGK1, DES, UGCG, CD24, H3-3B, AK1, DNAJB6, RYR2, TNFAIP8, PRMT1, IDI1, AURKB, CYB5A, OPRM1, CDC42EP3, XRCC4, MPZL1, DDX6, PLPP2, CDC45, DCBLD2, FUCA1, CHRNE, S100A10, TFAM,
PFKFB3, HSD3B1, BGLAP, ADRA1D, IGFALS, BACH1, YTHDF2, QARS, CNOT7, UHRF1, CENPF, NR4A2, LAMB3, NTRK1, TAP2, LIMCH1, ENTPD1, TRA2A, SLBP, ADAMTS9, TUFM, SNRK, LAMA4, MMP7, SPHK1,
STC2, UCP1, SOX9, TOP1, OAT, FOXP1, LAMP2, PSMA1, SNAP25, GRB2, SYNM, PLSCR2, TRIP6, NXPH3, SOX7, LDB2, BTBD2, KCNJ6, SERPINB1, NCOA7, PARD3, CTNND1, POLQ, DYNC1H1, UCK2,
SLC25A13, STXBP1, NAT2, TMPO, DCLK1, NOLC1, IRAK1, PAICS, CLDN3, CPS1, ATP7B, GAS6, DUSP5, PLG, AKR1B1, PLEC, CSTA, GNB2, CAMP, NEXN, MAPRE1, GJA4, SMOC2, MBNL1, MYOF,
ATG7, CALB1, SDF2L1, SMAD1, MT1E, WARS1, SNAI2, TNFRSF19, BCL2A1, SYNPO2, TXNDC16, OSBPL10, PSMA4, IRS2, HTR7, HNRNPAB, EGR4, COX6C, NEK6, ANGPTL2, PFN1, FLOT1, CENPU, MYL1, GCKR,
ATP6V1B2, MYO6, PDE4A, LEPR, LPAR1, CYP26B1, ELN, SMOX, NCAPG, MALAT1, AGTR1, SLC6A11, PXK, RNPS1, C4A, SEPTIN6, SERTAD4, ITGA1, WDHD1, ECE2, B4GALT1, RARRES2, H1-10, ADAMTS5, DLK1,
CDK6, CKS1B, ADAM17, ACADVL, ALOX15, C1QA, NCF2, S100B, STAT6, SLC8A1, PLK3, SLC25A4, PPP3CB, ILF3, SCNN1A, CMPK2, TIMM10B, ACTR3, CYLD, PZP, NRTN, SLC26A2, SQOR, ACOT7, OAF,
PDGFB, RASGRP2, TRPM6, MANBA, SH3GL3, DENND5A, RIPOR2, AIF1L, RBM15, SLC6A18, ORC6, ALDH3A1, HIPK2, ACBD7, AXL, NHERF1, DBH, TRIP13, FGF1, JPT1, BSCL2, LTBR, SMO, CX3CR1, SPRY4,
MSX2, PPP2R2A, ETFDH, RET, ATP1B1, RUNX2, HBP1, BMP6, AHNAK, KRT19, CYP2A6, STX1B, CYFIP2, SCNN1B, RNASEH2A, PHF1, DAPK3, DKK3, CLIC3, ATP5F1E, PDCD5, SLC24A3, DDX5, MT1M, APRT,
MSLN, SLC19A2, HACL1, TCF3, FXYD6, SLC22A9, COPG1, HEPH, PARM1, PSIP1, DCUN1D4, LMO7, STRIP2, RHOQ, NPR1, TNFSF13B, MBD3, SEPHS2, AK5, EFNB1, NR5A2, COL6A1, MAPK10, ALDH1A3, TNFRSF9,
PML, HNRNPA2B1, PNPLA2, FADD, FAM234B, ADRA1B, TNFAIP6, MGLL, SLC11A2, CDCA8, CEBPG, RTN4, LIFR, RBL1, NBL1, PPAT, BBOX1, ADAM9, UBE2L6, ABHD2, IL17RB, VAT1, PPP2R2B, TRPM3, TRMT44,
ABCB5, OCIAD2, PRR5L, GEMIN8, KCNK15, PCBP4, HNRNPD, ITM2C, CLK3, SH3YL1, ECHDC2, GNG12, PCBD1, FPR1, EFNB3, ABAT, ENO3, MMP10, CAMKK2, ATP5PO, PNOC, PERP, HFE, GART, ARNT2,
PAPPA, CACYBP, MFAP4, DAB2, CYB5R3, NEFL, PLK2, KNG1, METRN, PADI2, BICD1, NAA38, UNC5B, SERPINB9, TUBA1B, TCEAL9, RASGRP1, RPS27, RPL7, HDAC5, AK3, ASL, EIF3A, WWC1, UGT1A4,
TRH, CD4, IFIT3, MBD4, NPHP4, GDF10, CAPRIN1, ATP2B1, IL16, DECR1, IL13, HSD3B2, TSHB, TAFA5, TTLL11, RASL12, STARD7, ITGAV, TLR2, FANCI, DSP, RPA2, NET1, SULT1A3, SLC46A1,
PSMC3IP, BHLHE41, GCNT1, KCNA1, FEN1, EPRS1, CXCR2, ITPK1, APLP1, TLN1, EZH1, NRXN3, RASSF1, NDRG2, ARF3, STXBP6, DUSP4, PLEKHA2, LAT, PRPSAP1, GCNT2, FSHR, GSK3A, ACADS, MAP3K7,
TPP1, GPT2, TTPA, RPL23, HTRA2, CANX, MEF2C, PTX3, SLC9A1, TGIF1, HLA-A, RND3, GP1BB, ZWINT, ETS1, TK2, CD40LG, RPSA, CAPN1, SMPD1, BASP1, CRISPLD2, PFKM, ATOSA, HSPB3,
SLC5A3, CCNC, MYL6, CLCN3, H2BC21, EIF1, MFAP2, PSMC3, EPC1, NAB2, MYH14, APOBEC1, COPE, MT-CO2, DUSP2, PRKAR1B, TMEM200A, NPVF, STMN4, PTGR1, B2M, SPTBN1, ALOX5AP, LHCGR, DHCR7,
STOM, GPC1, MMP8, SHMT2, SLIT2, TOP2B, FBN2, CAD, IFNA1, ITGA6, FOXM1, DHRS3, IGFBP6, GDI1, ADIPOR1, GPC4, SERPINA5, TRERF1, SDC3, GABRA6, SEPTIN4, PCOLCE2, GASK1B, PPP2R5C, RRAGD,
TBL1X, SOCS5, STX1A, GSS, PC, TRIM2, YWHAQ, MRAS, SLC13A3, KRT7, CHAF1B, NIBAN1, MAP3K6, RBPMS, SLC38A2, ACAT2, PCSK7, ALG3, AGAP3, GRIN3B, ALPG, THUMPD1, SLC12A2, MSH6, HOXA5,
SLC14A2, FNDC4, RNF19B, ATP5ME, TRIM22, GPRC5B, FGF5, LGALS9, RFTN1, IFNAR2, NELL2, TSPAN4, TMOD1, TP53I3, BOK, PSMA5, ESD, PRODH, ASPA, ATP1B3, RAD23B, CHORDC1, PPM1D, PLN, AQP9,
TKT, CBR3, CFL1, CALM3, COX5A, PSMD12, HMBS, PXN, FOXQ1, PAK1, RPL13, SORL1, HPSE, CCR5, SEC14L1, ATP6V0C, SDHD, TMEM163, PLCG2, ATP5PF, CSPG4, ABHD1, TYK2, AP1S2, REV1,
EPN2, CAPZB, WNT5B, STK4, ATG12, ADAMTS4, STK17A, DNAJC9, MLLT3, RPS14, CIDEB, MOCOS, RPL21, BLTP3B, SNAPC5, ADORA3, PSMD1, GLB1L, ATOH8, NUDT18, NALCN, ADCK2, NOCT, CCT2, GABRB2,
CASP12, PGD, TIPARP, ATP5F1C, SLC17A6, WIF1, JARID2, PCP4, KRT4, GMDS, MMP16, TCF7, RETREG1, OAS2, MMP13, IKBKB, PSMB2, CDCA5, BCL2L2, HTR2B, IHH, PTPN6, MAFK, SAA3P, ZFP36L2,
MX2, OXTR, IVNS1ABP, SOD3, BMP2, SLC1A1, YWHAB, PPIF, PAFAH1B1, ADCYAP1, ASPH, ANGPT2, GREB1, FMO2, NR1H4, NFKBIB, NTF3, LPCAT3, GOLGA8A, FLRT2, LHX2, PTPN21, KIF3A, KNL1, MYBBP1A,
KPNA3, TRIM28, PLXND1, SDHC, BPTF, EIF4EBP2, NPTX2, EVL, FCGRT, VAMP1, CD163, TENT5C, PLAUR, NDUFS5, THPO, HBG2, ELAC2, MACROH2A2, MIR15B, GNPAT, SH2D3C, CD8B, AP3S2, COL4A4, OVGP1,
MIR26B, STX16, UGDH, VEGFC, FKBP11, XRCC3, RGS5, KIFC1, GLO1, DRD4, KRAS, CXCR6, OPA1, PTPN13, ADRA2A, INPP1, HAMP, CYP8B1, VIPR1, TUBB4B, PCM1, ABTB2, CSF2RA, PELO, MAN2B1,
COL5A3, FXYD1, NDUFB2, HMGN1, GNAT1, EHD1, RBM14, WNT11, ABHD14B, TNFRSF21, TCF19, FDXR, SKP2, MTA3, CHST8, MIR15A, ANKRD33B, PPDPF, MAN2B2, OGFOD1, AFMID, KCNG1, FAM171A1, TGDS, GTSE1,
ARRB2, MYO1B, SHCBP1, TLR3, SLC31A2, EFHD2, RPA3, LPP, ANK1, MPZ, PDLIM5, PCYOX1, FGD4, DPP3, CLEC10A, IER5L, PCSK9, FAT1, TRADD, AHCY, LUM, SLC16A3, ISG20, STBD1, ARHGEF2,
LGALS7, PCLAF, CCN4, GNAI3, CLMN, SLC25A33, PPIC, MAPKAPK3, CKAP4, CTBP2, KIF4A, COL2A1, TGFBR1, NDUFA3, H2BC9, SLC20A2, COLEC12, AASS, PTH, RAI14, SELENOM, ADPGK, EPB41L2, IL3RA, RFLNB,
NOX1, RREB1, TAF5L, LARP4B, CLCN4, NEU2, IFNAR1, MAK, HAPLN2, GGTA1P, IGSF3, ITGB5, PRIM1, PAWR, NIFK, KYNU, TCP1, SRSF1, AKAP9, ANLN, GDF11, PGF, FGFR3, KLF10, ABCC11,
ZNF552, MXRA5, NCOA3, ERCC2, FOXA2, SLC6A9, APCS, PRKAR2A, CRABP1, SLC25A30, PPP1R14A, MMP11, STEAP1, GTPBP2, RAB20, SARS1, RALGDS, MAPK7, SRPK2, ASGR1, PDK1, PSMB9, RSAD2, CPE, ABCD3,
ADH4, UBE2T, MLH1, PTPRC, B4GALNT1, TRIM26, PAQR8, KLHL29, PRPF18, RASSF7, DDX27, CUBN, HPS1, PI4KB, OSBP2, IFI16, RASSF8, RAB43, BRD2, CPD, SIRT2, GPR137B, POLR2A, PLAC8, MKNK1,
ANTXR1, MYCBP2, NUP153, AVPI1, TRAF3, GPLD1, OGN, KRT23, COX7B, HEBP2, GRIN2C, SERPINF1, ATR, GNAI1, AVPR1A, ITGB3, TDG, PDPN, RPS20, NCEH1, FNDC3B, S100A1, PDLIM2, XAF1, PIGR,
COX6B1, PAK2, MEX3B, MYH11, GABARAPL1, RAB3D, PTPN11, GSTZ1, SCD5, HTATIP2, SLC39A14, ZMAT3, IL3, NFIA, OGFR, WDR19, IGSF10, CPXM1, VAV1, MIR155, H3-3A, KLHL23, WNK4, G6PC3, ABCA7,
LEFTY1, FMN2, ADH1C, APEX2, CLSTN2, HOMER3, PRR13, TOM1, INKA2, SYNCRIP, RND1, TPX2, TACC3, PPP2CA, FKBP1B, TYRO3, MYL2, PSMA6, CD53, EEF1D, SMAD6, PRKAR1A, SARDH, CABLES1, ATXN3,
HMGCL, IFITM2, RRBP1, ARHGAP18, BST2, HJURP, DLGAP5, H1-2, NCAM1, NEDD4L, KIF1B, S1PR1, TSPO, SYT5, CSHL1, ADAM15, MOK, PLA2G12A, PLEKHF1, KRT6A, CLIC6, IL4R, PYGB, NDUFA9, STAM2,
XPNPEP1, TOPBP1, FAM107B, MLX, PNLIPRP1, FUBP1, CAMTA1, TSLP, ERP27, SPTLC2, MEST, SLC38A4, FERMT1, TRAFD1, NRAP, P4HA2, SON, RBMS3, GPSM1, TNFRSF11A, F2RL1, ARRDC3, GSTK1, LTB, ACLY,
TERT, LRP1, SREBF2, EEF1A2, COX6A2, DACT1, LSR, NOP56, CLCA1, TCN2, CDK5R1, ETV4, UBE2N, PTGFR, MTHFD1L, LIMA1, DDT, ENPP3, PTPRG, RPL17, DTYMK, PPM1B, ELOVL3, GSTA5, CD27,
USP36, EMX2, PHLDA3, LIG1, PNMT, ABCA3, SPEG, COX4I1, PRRG4, ALOX5, TRIM38, RCAN1, SPTAN1, COPS4, ZC3H13, CHDH, PKN2, RAB21, NT5C2, ELOA, PTH2R, GCOM1, MIR107, CEP20, PNMA2,
AMY2B, ABCC12, LPIN3, STAP1, FGB, ADARB1, H4C3, NOG, PLCE1, ATP2A1, CCT6A, IRF6, CCR3, RCAN2, SLCO2B1, SHC1, CENPA, CCR1, VASP, CCR2, ITGB4, CDCA3, EGLN3, IDH2, FGF21,
INMT, PFN2, HCK, CREG1, SLC6A13, SLC11A1, ADAM8, ADCY7, RORC, GLRA1, FXYD5, TRPV6, PSMC1, LTBP1, IDO1, TACSTD2, RPN2, UBA1, CD84, FGF4, NR2C2, IL27RA, ARHGAP10, ABCA8, TTC23,
ADCY1, EPG5, APBB1IP, TIGAR, CIB2, CLPTM1L, IGF2BP2, SPRR1B, SLC16A11, ZDHHC14, HLA-DRA, ESR2, TMEM47, MYH3, MIR128-1, ALCAM, HADHA, HSPA4L, NAT1, FANCG, PRIM2, EMP2, ATAD2, HSD17B11, HDAC3,
CLIC1, SKAP2, IREB2, LAMP3, COTL1, PLAAT3, FBLN2, CARTPT, RPL27A, DDR1, CDKN2D, FGL2, PPBP, IMPA2, RAD23A, PLCB4, DLC1, AQP4, NEK2, MAFB, C1QB, F7, YWHAZ, GPR20, LINC00312,
TMEM267, SLFN12L, DIAPH1, ZMIZ2, VIPAS39, FAM167A, SLC61A1, WNT16, DCC, HPCA, IRAG2, TCEA2, CHN1, PAG1, HSF2, RORB, BAG5, NFX1, IDH3G, SNRNP25, SAMM50, PDZD2, ELMO1, SLC6A1, SCARA3,
KBTBD11, CLSTN1, MTF2, SP110, SDS, SERPINA6, ALDH3B1, GARS1, CXCR1, PCTP, RHOU, MAP2K5, LGALS8, EIF4G2, DICER1, DTL, SYK, GLI2, SOAT1, GPSM2, BAZ1A, CYP4B1, SLC2A5, MGST3, ITGA3,
PECR, CCL19, TNFRSF25, HNRNPK, MXI1, RAP1A, SLC7A7, FADS3, GREM1, DHRS2, CBL, MPG, LRG1, MEF2A, SOX11, ZEB2, ARPC1B, PTPRK, ST3GAL1, ST3GAL5, CADM1, DIO2, PLCD4, HCLS1, APBB1,
OAZ1, RCOR2, CD3E, GDE1, CPSF6, BIRC6, SOX13, PPP1R9A, DNER, NETO2, ZC3H11A, GOLGA2, RAB15, DOK4, EBI3, PRKX, STMN2, CSTB, WT1, RBL2, RIPK1, GLIPR1, GCHFR, PDHB, CACNA2D1,
CCN3, CH25H, ACAA1, DBF4, TPM2, ALOX12, SRSF5, CLDN5, VEGFD, CASP10, THBS2, STK39, ZBED1, AGER, LPAR2, ALDH6A1, CGB3, STX5, ACOT1, SFPQ, EPB41L4B, DGKI, MTCL1, COL26A1, SERTAD3,
RAMP3, EFNA5, PCSK1, FANCL, EPHA7, MRPL18, OS9, TMED3, REST, STAMBPL1, MAMDC2, GNA11, CUX2, ASCL2, SPINT1, GIT2, CDK14, HJV, MID1, SNAP29, RALGAPA1, DEPDC1, PHLDB2, PLEK2, CAPN6,
BET1L, SNAI1, FGF7, CALM2, RGS1, NFKBIE, MT1H, PBX1, LASP1, TM4SF1, IFITM3, PABPC1, GM2A, HAO2, CCNF, HNMT, RFC5, DDB2, SLC39A10, CCT3, RPLP0, KCNJ2, BCAR3, MBL2, LIPA,
DAP, PPP2R1A, CCNL1, TCOF1, PPA2, TRIM25, MXD4, ANXA8, DCAF11, ACIN1, BACE2, PPP2R5A, TLE3, ZIC1, TIMM13, HNF1B, KLK3, PRKDC, MRPL49, GABRP, ERC2, WLS, CLEC11A, HDHD3, PPP1R15B,
RALGPS2, TMEM98, PCBP1, CREB3L3, CST3, RPS9, NACAD, KLRB1, GPR83, UPK1B, RASL10A, LAMB1, CCL1, HMGXB4, H2BC12L, CLIP3, OTOF, H19, HSPB8, PSMB10, DGAT2, CXCL3, APLN, NUDC, TMBIM1,
PRKCSH, CMTM6, BMP2K, RNASE1, ETV1, CEP57, GNAL, TOMM70, GJB3, SUV39H1, HPCAL4, NDUFS2, PRKAG2, IL12RB2, NAIP, RPS27A, SEMA4A, INPP4B, SMYD3, RPRM, PFKFB2, EHD2, AMPH, HEBP1, SIVA1,
SLC48A1, FZR1, RAD51C, COL12A1, LXN, RYR1, RETSAT, GDA, SLC25A10, PDE4D, SIRPA, ENTPD5, LCP1, CAST, CEP55, DIO3, PTPRD, EIF4A2, FAH, ZBTB20, F8, SULT1E1, RAN, KCNA3, SSRP1,
MUC4, RFC1, KCNJ4, FBL, CITED4, NIT1, DIAPH3, EWSR1, RPL9, WFDC1, FJX1, NAV3, SLC27A3, NXF1, SNTG2, PFDN5, RHPN2, PLSCR4, SLC39A7, HOMER2, COBL, AGTRAP, BOP1, SNRPA, PLEKHO1,
ECI2, FRK, COL13A1, TRIOBP, KCND3, TSPAN5, NEBL, NPAS1, EXOG, TIMM21, LY6G6C, SCGB1D2, TIGD2, CST7, SH3GL1, LIN37, DNAJC8, ANKIB1, CNIH3, KCNK6, RNF183, MYL10, KIF13B, PLA2G2A, IFNB1,
HK2, PTGER4, HSPA6, PDK2, HOXA1, HDAC2, BAMBI, SPDL1, PLS3, MME, PDIA6, ANAPC1, PRTN3, GRIA4, IGSF1, ACVR1, SALL1, MR1, PDCD2, MT1B, PIK3R2, GRIK5, NPC1L1, RASSF2, GNAZ,
DSG2, PDLIM4, NECTIN2, DEDD, ROBO1, MARS1, CDS1, PHLDB1, MSH3, NDUFV1, RPS4X, DLST, SATB2, WDR4, TOB2, WSB2, LMO4, ROCK2, TXNL1, SLC25A25, SMC4, VCP, CROT, UMPS, SIK1,
LAMA3, TPM3, GJB2, GSTM5, CPT1B, DNMT3B, AKR1B10, TAAR1, ALPI, ITGB6, DYNLL1, CHKA, RACK1, HSD17B10, CSRP2, SRSF2, ESPL1, GINS2, TIA1, NR4A3, ALYREF, MBOAT7, TMEM125, MRPL53, SLC4A8,
AARD, ENPP4, RABEP2, PCBP3, MTCH2, IFI35, ITGB7, BRD8, NDUFA13, ARL6IP1, RCC1, DNAJB2, PBX2, MYO1D, GABPA, RBM5, CD200, PEMT, GJA5, SNRPB, IRF2, SERTAD2, AP1G1, FAIM, SPRY1,
USP3, FGF13, RASGRF1, KCNA7, MIR133B, PLD1, AKR1A1, EEF2KMT, CCL17, CCL22, AK2, MITF, H1-0, ATG5, CRKL, PAIP1, PLXDC2, PTPRR, CDC37, GTF2H5, RBM24, MAPK4, GNA14, DLG4, WDR26,
SRPRB, TACC2, TNFSF13, BNIP2, EIF2B4, IQGAP3, VASN, BCLAF1, TST, NCAPH, NQO2, RBM3, P4HA1, ADK, IDH3A, USP2, NKAIN1, ISG20L2, TIMM17B, APOBEC3C, PEF1, WBP2, DHX16, PCDHGC3, CHST5,
MRPL11, TMEM68, CMTM3, MTHFSD, SS18L2, WWC3, KCNE4, RHNO1, PRELID3B, CAPN9, IL6ST, JAG1, DNMT3A, NPR3, PSMC4, EEF2K, RGS9, ABCB6, ROR1, PCYT1A, SF1, IRX3, FOXJ1, SMURF2, ASIC1,
ADD1, FXR1, PLD3, BMPER, CHCHD10, PKIA, APBB2, CALML4, GALNT3, SMTN, MAP3K4, SHISA2, SLC3A1, FOXC1, GTF2I, PIM3

Link: http://ctdbase.org/detail.go?type=disease&acc=MESH:D000855
